Organism: Mus musculus
Source: DIANA-TarBase v9

Targets supported by HITS-CLIP (1):
- Hipk1 (homeodomain interacting protein kinase 1)

Targets supported by HITS-CLIP, sRNA-Seq (2):
Akirin2 Golph3

microRNA: mmu-miR-154-3p
